microRNA set: positive regulation of mammary gland epithelial cell proliferation (GO:0033601)
Species: Mus musculus
Database: miEAA, GO Annotations indirect mature

microRNAs (23):
mmu-miR-692 mmu-miR-15a-5p mmu-miR-16-5p mmu-miR-181a-5p mmu-miR-499-5p mmu-miR-182-3p mmu-miR-362-3p mmu-miR-340-5p mmu-miR-208a-3p mmu-miR-129-5p mmu-miR-145a-5p mmu-miR-24-3p mmu-miR-329-3p mmu-miR-34a-5p mmu-miR-302a-3p mmu-miR-143-3p mmu-miR-758-3p mmu-miR-122-5p mmu-miR-195a-5p mmu-miR-1897-5p mmu-let-7b-5p mmu-miR-449a-5p mmu-miR-208b-3p
